Thauera linaloolentis 47Lol = DSM 12138: curated Gene Ontology annotations
Source: UniProt-GOA
Evidence codes: EXP inferred from experiment

plasma membrane (cellular component, GO:0005886)
- lis (Linalool isomerase): located in, EXP PMID:26979141
